imaging
Homo sapiens, Harmonizome dataset GeneRIF Biological Term Annotations

Set type: biological term
Association: gene-biological term associations from literature-supported statements describing functions of genes
Measurement: association by literature curation

Genes (188):
KDR, HTR1A, C9orf72, FOLR1, COL9A2, IDO1, NRG1, CCHCR1, ILK, PLP1, MYO5C, FYN, RAC1, ITGB1, BDNF, VIM, ADAM10, HNF1B, STIM1, KCND2, OAT, CDH13, FGF2, CA9, ABCG2,
ITGA4, VEGFA, FOXP2, KCNIP4, CDHR1, EPAS1, MKI67, MSR1, SLC2A1, ATP13A2, PDCD10, CTSE, TNF, TRPV5, BRAF, PLK1, PAX6, SUOX, AGTR1, C1QBP, GLP1R, F2, CTSB, SLCO1B3, MET,
SOD1, BEST1, SPG7, NEFH, CFTR, JAK2, MYO6, ITGB3, RYR1, DES, APOE, CDKN2A, SLC5A5, MAPRE1, ANXA5, CNTNAP2, BMI1, HIF1A, MAPRE3, LDHA, RAD51, PRNP, B2M, SBDS, SLC6A2,
ABCB1, TNNT2, TPH2, SHH, NPPA, SLC9A1, EPCAM, CDH5, CD44, ITGAV, TARDBP, ALK, SURF1, SLC24A3, APP, BRCA2, TIMP2, AXL, CXCR4, WFDC2, TNFRSF10B, AOC3, KLK3, SIGMAR1, BMP4,
S100B, ATXN3, MUC1, EGF, ARL8A, TPO, SPG11, POLG, NGF, SLC18A2, MUC16, NKX2-1, FUS, CD24, HSPB2, GLRB, TP53, CHRNA4, ADRB2, BCL2L11, MAPT, TSPO, NFAT5, SLCO1B1, BDKRB2,
AKT1, SIGLEC9, IGF1R, MACC1, MGMT, SLC6A3, SH3KBP1, OXTR, NTF4, FMR1, PTCH1, AMPD2, KIF21A, TSHR, ADAR, EZH2, SDHC, CASR, SUMF1, ERBB2, BLNK, DNM2, SLC6A4, TIMP1, SNCA,
JAK1, FOLH1, GLRA2, PCLO, BRCA1, SLC6A15, NPPB, SSTR1, DSTYK, TNC, CEACAM5, TNFSF10, NF1, TOR1A, PARVB, TP73, IDH1, LMNA, AMBRA1, HTR2A, TERF1, EGFR, AR, SUFU, EDNRA,
DSP, MAPRE2, THAP1, GRN, IL6ST, CASP3, CCKBR, GIPR, LMAN2, COMT, TBXT, DRD2, MS4A1
